Organism: Rattus norvegicus
Source: Gene Ontology annotations
Aspect: biological process
Evidence codes: IEA electronic annotation

Genes annotated directly (1):
- Atpaf2: involved in, IEA

Further genes annotated to more specific terms (7):
Atp23 Atp5f1d Atpaf1 Fmc1 Oxa1l Tmem242 Tmem70

GO term: proton-transporting ATP synthase complex assembly
The aggregation, arrangement and bonding together of a proton-transporting ATP synthase (also known as F-type ATPase), a two-sector ATPase found in the inner membrane of mitochondria and chloroplasts, and in bacterial plasma membranes.
Identifier: GO:0043461
Synonyms: F-type ATPase complex assembly
Parent terms: is a proton-transporting two-sector ATPase complex assembly
Child terms with annotated genes: mitochondrial proton-transporting ATP synthase complex assembly (8)
